Organism: Mus musculus
Source: Alliance of Genome Resources curated wild-type expression
Aspect: anatomical structure

Genes expressed here (140):
- Acsl4 (acyl-CoA synthetase long-chain family member 4): (TS27, immunohistochemistry) PMID:10675551
- Adgrl1 (adhesion G protein-coupled receptor L1): (TS28, RNA in situ) PMID:38713721; (TS27, RNA in situ) PMID:38713721
- Adgrl2 (adhesion G protein-coupled receptor L2): (TS28, RNA in situ) PMID:38713721
- Adgrl3 (adhesion G protein-coupled receptor L3): (TS28, RNA in situ) PMID:38713721
- Ank3 (ankyrin 3, epithelial): (TS28, immunohistochemistry) PMID:22763697
- Aplp1 (amyloid beta precursor like protein 1): (TS28, RNA in situ) PMID:10460257
- Arhgap15 (Rho GTPase activating protein 15): (TS28, RNA in situ) PMID:27713499
- Arhgap39 (Rho GTPase activating protein 39): (TS28, immunohistochemistry) PMID:28368047
- B3galt1 (UDP-Gal:betaGlcNAc beta 1,3-galactosyltransferase, polypeptide 1): (TS28, RNA in situ) PMID:12633872
- B4galt2 (UDP-Gal:betaGlcNAc beta 1,4- galactosyltransferase, polypeptide 2): (TS28, RNA in situ) PMID:11145975
- B4galt5 (UDP-Gal:betaGlcNAc beta 1,4-galactosyltransferase, polypeptide 5): (TS28, RNA in situ) PMID:11145975
- Bdnf (brain derived neurotrophic factor): (TS28, RNA in situ) PMID:18760367
- Brpf1 (bromodomain and PHD finger containing, 1): (TS28, knock-in reporter) PMID:24646517
- Camk1 (calcium/calmodulin-dependent protein kinase I): (TS27, RNA in situ) PMID:17056143; (TS28, RNA in situ) PMID:17056143
- Camk1d (calcium/calmodulin-dependent protein kinase ID): (TS28, RNA in situ) PMID:17056143; (TS27, RNA in situ) PMID:17056143
- Camk1g (calcium/calmodulin-dependent protein kinase I gamma): (TS28, RNA in situ) PMID:12637513; (TS28, RNA in situ) PMID:17056143; 1 more
- Cask (calcium/calmodulin dependent serine protein kinase): (TS28, immunohistochemistry) PMID:16874800
- Cbx5 (chromobox 5): (TS28, knock-in reporter) PMID:22670227
- Ccnd1 (cyclin D1): (TS28, immunohistochemistry) PMID:16627858
- Cd164 (CD164 antigen): (TS28, RNA in situ) PMID:10491205
- Cdh10 (cadherin 10): (TS27, RNA in situ) PMID:22102170; (TS28, RNA in situ) PMID:22102170
- Cdh11 (cadherin 11): (TS27, RNA in situ) PMID:22102170; (TS28, RNA in situ) PMID:22102170
- Cdh12 (cadherin 12): (TS27, RNA in situ) PMID:22102170; (TS28, RNA in situ) PMID:22102170; 1 more
- Cdh18 (cadherin 18): (TS27, RNA in situ) PMID:22102170; (TS28, RNA in situ) PMID:22102170
- Cdh19 (cadherin 19, type 2): (TS27, RNA in situ) PMID:22102170; (TS28, RNA in situ) PMID:22102170
- Cdh20 (cadherin 20): (TS27, RNA in situ) PMID:22102170; (TS28, RNA in situ) PMID:22102170
- Cdh22 (cadherin 22): (TS28, RNA in situ) PMID:20723620; (TS28, RNA in situ) PMID:22102170; 1 more
- Cdh24 (cadherin-like 24): (TS28, RNA in situ) PMID:22102170; (TS27, RNA in situ) PMID:22102170
- Cdh6 (cadherin 6): (TS28, RNA in situ) PMID:22102170
- Cdh7 (cadherin 7, type 2): (TS28, RNA in situ) PMID:22102170
- Cdh8 (cadherin 8): (TS28, RNA in situ) PMID:22102170; (TS27, RNA in situ) PMID:22102170
- Cdh9 (cadherin 9): (TS28, RNA in situ) PMID:22102170
- Chat (choline O-acetyltransferase): (TS28, immunohistochemistry) PMID:23806960
- Cilk1 (ciliogenesis associated kinase 1): (TS28, immunohistochemistry) PMID:29539279
- Cntn2 (contactin 2): (TS28, immunohistochemistry) PMID:8089271
- Cntn5 (contactin 5): (TS28, RNA in situ) PMID:28346043
- Cntnap5c (contactin associated protein-like 5C): (TS28, RNA in situ) PMID:18949514
- Coro1c (coronin, actin binding protein 1C): (TS28, immunohistochemistry) PMID:15813925
- Crybb2 (crystallin, beta B2): (TS28, immunohistochemistry) PMID:18385073
- Ctnnb1 (catenin beta 1): (TS28, immunohistochemistry) PMID:22763697
- Ctnnd2 (catenin delta 2): (TS28, immunohistochemistry) PMID:9342840
- Dab1 (disabled 1): (TS28, RNA in situ) PMID:10460257
- Dagla (diacylglycerol lipase, alpha): (TS28, immunohistochemistry) PMID:23806960
- Dixdc1 (DIX domain containing 1): (TS28, RNA in situ) PMID:15857680
- Dner (delta/notch-like EGF repeat containing): (TS28, immunohistochemistry) PMID:11950833
- Dpysl2 (dihydropyrimidinase-like 2): (TS28, immunohistochemistry) PMID:9555025
- Draxin (dorsal inhibitory axon guidance protein): (TS28, knock-in reporter) PMID:19808066
- Dscam (DS cell adhesion molecule): (TS28, RNA in situ) PMID:11237714
- Dscaml1 (DS cell adhesion molecule like 1): (TS28, RNA in situ) PMID:11453658
- Eml4 (echinoderm microtubule associated protein like 4): (TS28, RNA in situ) PMID:17196341
- Epop (elongin BC and polycomb repressive complex 2 associated protein): (TS28, RNA in situ) PMID:23180766
- Ern1 (endoplasmic reticulum to nucleus signalling 1): (TS28, RNA in situ) PMID:11146108
- Fam3c (FAM3 metabolism regulating signaling molecule C): (TS28, immunohistochemistry) PMID:27256505
- Fibcd1 (fibrinogen C domain containing 1): (TS28, RNA in situ) PMID:35916241
- Flrt3 (fibronectin leucine rich transmembrane protein 3): (TS28, RNA in situ) PMID:38713721
- Fzd9 (frizzled class receptor 9): (TS28, immunohistochemistry) PMID:15939089
- Gjc2 (gap junction protein, gamma 2): (TS28, RNA in situ) PMID:11160382
- Gpr12 (G-protein coupled receptor 12): (TS28, RNA in situ) PMID:12574419
- Grn (granulin): (TS28, knock-in reporter) PMID:20737593; (TS28, immunohistochemistry) PMID:20737593
- Hcn1 (hyperpolarization activated cyclic nucleotide gated potassium channel 1): (TS28, immunohistochemistry) PMID:25761792
- Hcn2 (hyperpolarization-activated, cyclic nucleotide-gated K+ 2): (TS28, immunohistochemistry) PMID:25761792
- Hcn4 (hyperpolarization-activated, cyclic nucleotide-gated K+ 4): (TS28, immunohistochemistry) PMID:25761792
- Herc2 (HECT and RLD domain containing E3 ubiquitin protein ligase 2): (TS28, knock-in reporter) PMID:27528230
- Igsf21 (immunoglobulin superfamily, member 21): (TS28, knock-in reporter) PMID:28864826
- Ikzf2 (IKAROS family zinc finger 2): (TS27, immunohistochemistry) PMID:31712124; (TS28, immunohistochemistry) PMID:31712124
- Inka2 (inka box actin regulator 2): (TS28, RNA in situ) PMID:26292052
- Kcnip3 (Kv channel interacting protein 3, calsenilin): (TS28, RNA in situ) PMID:11161465
- Kirrel1 (kirre like nephrin family adhesion molecule 1): (TS28, immunohistochemistry) PMID:16874800
- Kirrel3 (kirre like nephrin family adhesion molecule 3): (TS28, immunohistochemistry) PMID:16874800
- Kit (Kit proto-oncogene receptor tyrosine kinase): (TS28, RNA in situ) PMID:1811937
- Kmt5b (lysine methyltransferase 5B): (TS28, RNA in situ) PMID:36897941; (TS27, RNA in situ) PMID:36897941
- Kndc1 (kinase non-catalytic C-lobe domain (KIND) containing 1): (TS28, immunohistochemistry) PMID:17984326
- Lpar2 (lysophosphatidic acid receptor 2): (TS28, immunohistochemistry) PMID:30847983
- Lpar4 (lysophosphatidic acid receptor 4): (TS27, immunohistochemistry) PMID:41411209
- Lrrk2 (leucine-rich repeat kinase 2): (TS27, RNA in situ) PMID:20403420; (TS28, RNA in situ) PMID:20403420; 1 more
- Lrrtm1 (leucine rich repeat transmembrane neuronal 1): (TS28, RNA in situ) PMID:12676565
- Lrrtm2 (leucine rich repeat transmembrane neuronal 2): (TS28, RNA in situ) PMID:12676565
- Map2 (microtubule-associated protein 2): (TS28, immunohistochemistry) PMID:28368047
- Mapk1 (mitogen-activated protein kinase 1): (TS28, immunohistochemistry) PMID:29590634
- Mapk3 (mitogen-activated protein kinase 3): (TS28, immunohistochemistry) PMID:29590634
- Mapk8ip3 (mitogen-activated protein kinase 8 interacting protein 3): (TS28, RNA in situ) PMID:11274738
- Mef2a (myocyte enhancer factor 2A): (TS28, immunohistochemistry) PMID:9013788
- Mef2d (myocyte enhancer factor 2D): (TS28, RNA in situ) PMID:8614558
- Mpp4 (membrane protein, palmitoylated 4 (MAGUK p55 subfamily member 4)): (TS28, RNA in situ) PMID:12127943
- Ncstn (nicastrin): (TS28, immunohistochemistry) PMID:18456655
- Neurog3 (neurogenin 3): (TS28, immunohistochemistry) PMID:20235092; (TS28, RNA in situ) PMID:20235092
- Nfia (nuclear factor I/A): (TS28, immunohistochemistry) PMID:18335562
- Nme1 (NME/NM23 nucleoside diphosphate kinase 1): (TS28, RNA in situ) PMID:17033939; (TS27, RNA in situ) PMID:17033939
- Npy1r (neuropeptide Y receptor Y1): (TS28, RNA in situ) PMID:9722158
- Npy2r (neuropeptide Y receptor Y2): (TS28, RNA in situ) PMID:9722158
- Npy5r (neuropeptide Y receptor Y5): (TS28, RNA in situ) PMID:9722158
- Nrp2 (neuropilin 2): (TS28, RNA in situ) PMID:10707970
- Nwd1 (NACHT and WD repeat domain containing 1): (TS28, immunohistochemistry) PMID:30004576
- Nxf7 (nuclear RNA export factor 7): (TS28, immunohistochemistry) PMID:23675524; (TS28, RNA in situ) PMID:23675524
- Ophn1 (oligophrenin 1): (TS28, RNA in situ) PMID:12932438
- Pantr1 (POU domain, class 3, transcription factor 3 adjacent noncoding transcript 1): (TS28, knock-in reporter) PMID:26034286
- Pcdhb: (TS28, RNA in situ) PMID:22969705
- Pcdhb15 (protocadherin beta 15): (TS28, RNA in situ) PMID:22969705
- Pcdhb16 (protocadherin beta 16): (TS28, RNA in situ) PMID:22969705
- Pcdhb19 (protocadherin beta 19): (TS28, RNA in situ) PMID:22969705
- Pcdhb22 (protocadherin beta 22): (TS28, RNA in situ) PMID:22969705
- Pcdhb3 (protocadherin beta 3): (TS28, RNA in situ) PMID:22969705
- Pcna (proliferating cell nuclear antigen): (TS28, RNA in situ) PMID:10891596; (TS28, immunohistochemistry) PMID:10891596
- Pde11a (phosphodiesterase 11A): (TS28, immunohistochemistry) PMID:33127481
- Pdgfa (platelet derived growth factor, alpha): (TS28, RNA in situ) PMID:1986867
- Plp1 (proteolipid protein (myelin) 1): (TS28, immunohistochemistry) PMID:10493736; (TS28, immunohistochemistry) PMID:12966208
- Pnck (pregnancy upregulated non-ubiquitously expressed CaM kinase): (TS28, RNA in situ) PMID:17056143; (TS27, RNA in situ) PMID:17056143
- Pou2f2 (POU domain, class 2, transcription factor 2): (TS28, RNA in situ) PMID:1550677
- Pou3f3 (POU domain, class 3, transcription factor 3): (TS27, immunohistochemistry) PMID:11859196
- Ppp2r5b (protein phosphatase 2, regulatory subunit B', beta): (TS28, RNA in situ) PMID:15095873
- Ppt1 (palmitoyl-protein thioesterase 1): (TS28, RNA in situ) PMID:10611498
- Prmt8 (protein arginine N-methyltransferase 8): (TS28, RNA in situ) PMID:17512914
- Prnp (prion protein): (TS28, RNA in situ) PMID:20394048
- Prune1 (prune exopolyphosphatase): (TS27, RNA in situ) PMID:17033939; (TS28, RNA in situ) PMID:17033939
- Pvalb (parvalbumin): (TS28, immunohistochemistry) PMID:25761792
- Rbfox3 (RNA binding protein, fox-1 homolog (C. elegans) 3): (TS28, immunohistochemistry) PMID:27713499
- Rtn4r (reticulon 4 receptor): (TS28, RNA in situ) PMID:14664809
- Rtn4rl1 (reticulon 4 receptor-like 1): (TS28, RNA in situ) PMID:14664809
- Rtn4rl2 (reticulon 4 receptor-like 2): (TS28, RNA in situ) PMID:14664809
- Scg5 (secretogranin V): (TS28, RNA in situ) PMID:7824189
- Serpinb6a (serine (or cysteine) peptidase inhibitor, clade B, member 6a): (TS27, RNA in situ) PMID:9875564
- Slc12a5 (solute carrier family 12, member 5): (TS28, RNA in situ) PMID:14648690
- Slc17a7 (solute carrier family 17 (sodium-dependent inorganic phosphate cotransporter), member 7): (TS28, immunohistochemistry) PMID:28864826
- Slc30a3 (solute carrier family 30 (zinc transporter), member 3): (TS28, RNA in situ) PMID:12401442
- Slc32a1 (solute carrier family 32 (GABA vesicular transporter), member 1): (TS28, immunohistochemistry) PMID:28864826; (TS28, immunohistochemistry) PMID:27713499
- Slc8a1 (solute carrier family 8 (sodium/calcium exchanger), member 1): (TS28, RNA in situ) PMID:11544089
- Sox11 (SRY (sex determining region Y)-box 11): (TS27, RNA in situ) PMID:10925158
- Sox4 (SRY (sex determining region Y)-box 4): (TS27, RNA in situ) PMID:10925158
- Sst (somatostatin): (TS28, knock-in reporter) PMID:22246433
- Syp (synaptophysin): (TS28, immunohistochemistry) PMID:10611498
- Tcf12 (transcription factor 12): (TS28, RNA in situ) PMID:10548422
- Tenm1 (teneurin transmembrane protein 1): (TS28, RNA in situ) PMID:38713721
- Tenm2 (teneurin transmembrane protein 2): (TS28, RNA in situ) PMID:38713721
- Tenm3 (teneurin transmembrane protein 3): (TS28, RNA in situ) PMID:38713721
- Tenm4 (teneurin transmembrane protein 4): (TS28, RNA in situ) PMID:38713721
- Tnfrsf17 (tumor necrosis factor receptor superfamily, member 17): (TS28, immunohistochemistry) PMID:24444792
- Tnfsf13 (tumor necrosis factor (ligand) superfamily, member 13): (TS28, immunohistochemistry) PMID:24444792
- Trerf1 (transcriptional regulating factor 1): (TS28, RNA in situ) PMID:12556907
- Trim2 (tripartite motif-containing 2): (TS28, RNA in situ) PMID:18687884
- Zfat (zinc finger and AT hook domain containing): (TS28, knock-in reporter) PMID:30106088

Structure: CA1 pyramidal cell layer
Identifier: EMAPA:35196
Parent terms: part of hippocampus CA1; part of hippocampus pyramidal cell layer
